SREBF1 (sterol regulatory element binding transcription factor 1)
Homo sapiens, ChEA3 tissue library, prostate

Content: genes co-expressed with the factor in samples of this tissue

Co-expressed genes (300):
OGDH, CYP2C19, NLGN4X, NHERF1, RXRA, DYRK1B, SLC43A2, ABCD1, MLLT1, CBX4, PAK4, TTLL12, APLP1, PIK3R2, GBF1, PLPPR2, MMP15, CYP2C18, RAB3A, CCDC87, MAGEE1, PITPNA, PLEKHH3, REPIN1, BP-2171C21.6,
CHPT1, UBA1, FAM234A, DUX4L37, CDC42BPG, EDA, MAST3, MPP2, IGHV3-36, PPIP5K1, ZER1, NFIX, MAGEA2B, SS18L1, TAOK2, ABCA7, PRR7, RP11-496I2.5, DGKQ, MYADML2, AL356585.1, AL356585.2, POLRMTP1, ACO2, ATP6V0E2,
NALF2, PRRC2A, TBC1D9B, KDM6A, HS6ST1, CSAG1, RBM15B, MEX3B, ABCA2, CSAG3, MLF2, HNRNPUL2-BSCL2, PTPN6, UNC45A, CKB, EVI5L, LPCAT3, MTND4P20, INTS1, NKIRAS2, TBCD, BRD2, SNN, THAP8, MAFB,
MKNK2, NHSL3, DAG1, MACROH2A1, WIZ, CYP2C9, CKMT1A, SMPD1, PRRC2B, PSKH1, ADGRL1, USP54, FOXRED2, SCAMP4, KIF3B, ZBTB45, EIF4G1, ATPAF2, MAGEA6, PDZD4, PODXL2, RP11-32B5.1, TPRN, GCAT, GMIP,
SCAF1, RGS9BP, ZNF287, FADS2, YIF1B, SLC25A11, YWHAE, HCN2, PCYT2, ANAPC2, SACK1H, ARRDC1, CLUH, GRK1, CELSR2, CEP131, PACSIN1, WASF3, FXR2, SLC6A8, LDHD, PC, VPS26B, SREBF2, CKMT1B,
GRINA, PPDPF, MAGEA2, JAG2, MIGA2, EXOC3L1, NOA1, RP11-1109M24.15, GAS2L1, MAGEA3, SOCS7, LYPD8, PIERCE1, ALKBH5, UBQLN2, KIF1A, ABCA3, TAB1, U2AF2, HTR2C, NACC1, FAM120AOS, LARP1, SEPTIN3, PTK2B,
IZUMO4, DIRAS1, GLYR1, AC136352.3, BRME1, SLC25A10, ZNF467, ITPRID2, CNTROB, CDK16, CCDC106, CHERP, CSAG4, RP11-296A16.1, TP53TG3, TRAF4, ARHGDIA, POLD2, RAB40C, SF3A1, WDR88, MOSPD3, NLRP2, HOXC13, ATP6V0C,
PCCB, GSR, MAGEA12, SYNE4, CBS, STK32C, CDKN2D, IRX4, ALOX15, RMDN3, HNRNPL, ACAD9, HSD17B1P1, PEX16, PRAF2, ARF3, SNAPC4, INTS15, ASNSP1, GARIN5A, SEC61A1, DGCR2, TMEM132A, GLTPD2, POU4F1,
ATP13A1, ABCF3, SPIN2B, MICU2, MDH2, EEFSEC, TP53TG3F, NINJ1, RHBDD2, ZBTB42, MID1IP1, DOLPP1, TEX2, FNDC10, RTN4RL2, SLC43A1, PNMA6A, PDX1, TSPYL1, SRP9P1, GABRB3, MRPL41, NDOR1, ECH1, RAB5C,
NUP210, ECHS1, OR8A1, TEX14BP, FGFRL1, ESRRA, YAP1P1, TMEM63C, RP11-498E11.2, CPT1A, FECH, CBX6, MBOAT7, GSE1, GDI1, GTF2A1, FASN, RNF44, RCN2, CLBA1, MESP2, CSPG5, PEX5, GAMT, AF131216.1,
EPHX1, COL26A1, JSRP1, CTBP2P2, PPFIA2, CHCHD10, DHCR24, RIBC1, CAMKK1, MXD4, MME, PRRG1, VCX, CBX8, PFKM, TPPP, MLST8, AC007325.4, MAZ, PHYH, DOLK, EIF2AK1, GMEB2, PRDX2, GLE1,
MAPK8IP1, FAM53C, TAF6L, WDR91, HID1, MICU1, AP1B1, AP1M2, FDFT1, MBLAC2, CYB561, HNRNPA1P16, ATP4B, CNNM4, LIMCH1, RBM10, SLC39A3, FPGS, EID1, CDK20, SNX18P23, TTYH2, CHLSN, RPL29, TBC1D13
